Organism: Xenopus tropicalis
Source: Gene Ontology annotations
Aspect: biological process
Evidence codes: IBA biological aspect of ancestor

Genes annotated directly (1):
- gtf2b (general transcription factor 2B): involved in, IBA

GO term: transcriptional start site selection at RNA polymerase II promoter
Any process involved in the selection of the specific location within the template strand of an RNA polymerase II promoter for hybridization of the cognate ribonucleotides and formation of first phosphodiester bond within the nascent transcript.
Identifier: GO:0001174
Parent terms: is a DNA-templated transcriptional start site selection; part of transcription initiation at RNA polymerase II promoter
